Organism: Macaca mulatta
Source: Gene Ontology annotations
Aspect: molecular function
Evidence codes: IBA biological aspect of ancestor; IEA electronic annotation

Genes annotated directly (1):
- SIGLEC1 (sialic acid binding Ig like lectin 1): enables, IBA

Genes annotated directly: enables, IEA (4):
APCS, HIPK2, PTX3, TSG101

GO term: virion binding
Binding to a virion, either by binding to components of the capsid or the viral envelope.
Identifier: GO:0046790
Parent terms: is a protein binding
